Organism: Homo sapiens
Source: Alliance of Genome Resources disease annotations
Evidence codes: IAGP association of genotype and phenotype

Associated genes (1):
- SELENOI (selenoprotein I): implicated, IAGP

Disease: hereditary spastic paraplegia 81
A hereditary spastic paraplegia characterized by onset in infancy, delayed motor development, progressive spasticity, and other neurologic impairments that has material basis in homozygous or compound heterozygous mutation in the SELENOI gene on chromosome 2p23.3.
Identifier: DOID:0112349
Synonyms: autosomal recessive complex spastic paraplegia due to Kennedy pathway dysfunction; autosomal recessive complex SPG due to Kennedy pathway dysfunction; SELENOI-RELATED CONDITION; spastic paraplegia 81 autosomal recessive; SPG81
Parent terms: is a autosomal recessive disease; is a hereditary spastic paraplegia
